PMID29671355-Compound-11
Homo sapiens, Probes & Drugs

Targets (4):
- HDAC2 (histone deacetylase 2): biochemical pActivity 7.62
- HDAC3 (histone deacetylase 3): biochemical pActivity 6.26
- HDAC1 (histone deacetylase 1): biochemical pActivity 7.68
- HDAC6 (histone deacetylase 6): biochemical pActivity 8.82
